Organism: Canis lupus familiaris
Source: Gene Ontology annotations
Aspect: biological process
Evidence codes: IBA biological aspect of ancestor; IEA electronic annotation

Genes annotated directly (1):
- MMRN2 (multimerin 2): involved in, IBA

Genes annotated directly: involved in, IEA (23):
COL16A1, FBN1, ITGA1, ITGA10, ITGA11, ITGA2, ITGA2B, ITGA3, ITGA4, ITGA5, ITGA6, ITGA7, ITGA8, ITGA9, ITGAD, ITGAE, ITGAL, ITGAM, ITGAV, ITGB2, ITGB4, MMRN1, SNED1

Genes annotated directly: involved in, IBA; IEA (9):
- VTN (vitronectin)
- ITGB3 (integrin subunit beta 3)
- ITGB7 (integrin subunit beta 7)
- ITGB5 (integrin subunit beta 5)
- ITGB8 (integrin subunit beta 8)
- ITGB6 (integrin subunit beta 6)
- EMILIN1 (elastin microfibril interfacer 1)
- ITGB1 (integrin subunit beta 1)
- ITGBL1 (integrin subunit beta like 1)

Further genes annotated to more specific terms (8):
- ADAM9 (ADAM metallopeptidase domain 9)
- ICAM1 (intercellular adhesion molecule 1)
- ICAM3 (intercellular adhesion molecule 3)
- ICAM4 (intercellular adhesion molecule 4)
- ICAM5 (intercellular adhesion molecule 5)
- LOC480476 (intercellular adhesion molecule 5)
- PLPP3 (phospholipid phosphatase 3)
- VCAM1

GO term: cell adhesion mediated by integrin
The attachment of a cell, either to another cell or to an underlying substrate such as the extracellular matrix, via an integrin, a heterodimeric adhesion receptor formed by the non-covalent association of particular alpha and beta subunits.
Identifier: GO:0033627
Synonyms: cell adhesion mediated by integrin complex
Parent terms: is a cell adhesion
Child terms with annotated genes: cell-cell adhesion mediated by integrin (12)
